# glycosphingolipid catabolic process

Organism: Macaca mulatta
Source: Gene Ontology annotations
Aspect: biological process
Evidence codes: IEA electronic annotation

The chemical reactions and pathways resulting in the breakdown of glycosphingolipid, a compound with residues of sphingoid and at least one monosaccharide.

Genes annotated directly (1):
- GLA (galactosidase alpha): involved in, IEA

Further genes annotated to more specific terms (12):
HEXA, NEU3, GM2A, GBA3, GALC, GBA2, NEU1, NEU4, NEU2, GBA1, HEXB, GLB1

Identifier: GO:0046479
Synonyms: glycosphingolipid breakdown; glycosphingolipid catabolism; glycosphingolipid degradation
Parent terms: is a glycosphingolipid metabolic process; is a glycolipid catabolic process; is a sphingolipid catabolic process
Child terms with annotated genes: ganglioside catabolic process (8); glycosylceramide catabolic process (4)
